positive regulation of leukocyte mediated cytotoxicity
Mus musculus, Gene Ontology annotations

Any process that activates or increases the frequency, rate or extent of leukocyte mediated cytotoxicity.

Identifier: GO:0001912
Synonyms: positive regulation of immune cell mediated cytotoxicity; positive regulation of leucocyte mediated cytotoxicity; up regulation of leukocyte mediated cytotoxicity; up-regulation of leukocyte mediated cytotoxicity; upregulation of leukocyte mediated cytotoxicity
Parent terms: is a regulation of leukocyte mediated cytotoxicity; is a positive regulation of leukocyte mediated immunity; is a positive regulation of cell killing
Regulates: positively regulates leukocyte mediated cytotoxicity
Child terms with annotated genes: positive regulation of T cell mediated cytotoxicity (44); positive regulation of natural killer cell mediated cytotoxicity (37); positive regulation of neutrophil mediated cytotoxicity (4); positive regulation of microglial cell mediated cytotoxicity (4)
Aspect: biological process
Evidence codes: IEA electronic annotation; ISO sequence orthology

Genes annotated directly (2):
- Ccl2 (C-C motif chemokine ligand 2): involved in, ISO; IEA
- Il12b (interleukin 12b): involved in, IEA

Further genes annotated to more specific terms (79):
Ap1g1 Arg1 Azgp1 B2m Bid Cadm1 Cd160 Cd1d1 Cd226 Crtam Cyrib F2rl1 Fadd Gimap3 Gimap5 H2-D1 H2-K1 H2-L H2-M1 H2-M10.1 H2-M11 H2-M2 H2-M3 H2-M9 H2-Q10
H2-Q6 H2-Q7 H2-Q8 H2-Q9 H2-T23 H2-T24 H2-T3 H2-T5 H60b H60c Hspa8 Il12a Il18rap Il21 Il23a Itgam Klrb1c Klrd1 Klre1 Klri1 Klri2 Klrk1 Lag3 Lamp1 Mr1
Nectin2 P2rx7 Pik3c3 Pnp Pomc Ptprc Pvr Raet1a Raet1b Raet1c Raet1d Raet1e Rasgrp1 Sell Sh2d1a Sh2d1b1 Sh2d1b2 Slamf6 Slc22a13 Spi1 Stap1 Stat5a Stat5b Stx7 Tap2
Tyrobp Ulbp1 Vav1 Xcl1
